Relations of Homo sapiens TRPM2 in curated interaction databases, through Pathway Commons

TRPM2 interacts with EFHC1 (BioGRID) [PMID 22226147]; HDLBP (BioGRID) [PMID 36244648]; HNRNPL (BioGRID) [PMID 28611215]; ITPR3 (HPRD) [PMID 11290752]; PPP1R12A (IntAct/BioGRID) [PMID 28330616]; RAF1 (BioGRID) [PMID 36244648]; TRIM21 (BioGRID) [PMID 34903714]; TRPC3 (HPRD) [PMID 12377790]; TRPC6 (HPRD) [PMID 12032305, 12377790].